# abnormal uterus development

Organism: Mus musculus (genes given as human orthologs)
Source: Harmonizome dataset MPO Gene-Phenotype Associations
Set type: phenotype
Association: gene-phenotype associations from phenotyping studies of knockout mice
Measurement: association by various assays depending on phenotype

abnormal morphogenesis of the female muscular organ of gestation (Mammalian Phenotype Ontology, MP_0003572)

Genes (14):
CDKN1C, CSF1, CYP19A1, CYP7B1, ESR1, KISS1, KPNA1, LHX3, PAX8, PGR, SH2B1, SPO11, TIMP1, WNT7A

Link: http://www.informatics.jax.org/searches/Phat.cgi?id=MP:0003572
